Organism: Homo sapiens
Source: miEAA, miRBase Seed family mature

microRNAs (1):
hsa-miR-4714-3p

microRNA set: CAACCUA
